medium-chain fatty aldehyde dehydrogenase (NAD+) activity
Escherichia coli K-12, Gene Ontology annotations

Catalysis of the reaction: a medium-chain fatty aldehyde + H2O + NAD+ = a medium chain fatty acid + 2 H+ + NADH.

Identifier: GO:0052814
Synonyms: medium-chain-aldehyde dehydrogenase activity
Parent terms: is a fatty aldehyde dehydrogenase (NAD+) activity
Aspect: molecular function
Evidence codes: IEA electronic annotation

Genes annotated directly (1):
- astD (aldehyde dehydrogenase): enables, IEA
